# Distal 22q11.2 microdeletion syndrome

Organism: Homo sapiens
Source: Orphanet rare diseases and associated genes

A rare chromosomal anomaly syndrome, resulting from the partial deletion of the long arm of chromosome 22, outside the DiGeorge critical region. The phenotype is characterized by prematurity, pre- and post-natal growth retardation, developmental delay (particularly speech), mild intellectual disability, variable cardiac defects, and minor skeletal anomalies (such as clinodactyly). Dysmorphic features present in half of the individuals include microcephaly, arched eyebrows, deep set eyes, narrow upslanting palpebral fissures, ear abnormalities (low-set ears, tags and pits), hypoplastic alae nasi, smooth philtrum, down-turned mouth, thin upper lip, retro/micrognatia and pointed chin. For certain very distal deletions including the SMARCB1 gene, there is a risk of developing malignant rhabdoid tumours. Most deletions are de novo .

Associated genes (3):
- BCR (BCR activator of RhoGEF and GTPase): role in the phenotype
- CRKL (CRK like proto-oncogene, adaptor protein): role in the phenotype
- MAPK1 (mitogen-activated protein kinase 1): role in the phenotype

Identifier: ORPHA:261330
Parent terms: is a Partial deletion of the long arm of chromosome 22 syndrome
